Organism: Homo sapiens
Source: HGNC gene groups

Members (13):
- BGLAP (bone gamma-carboxyglutamate protein)
- F10 (coagulation factor X)
- F2 (coagulation factor II, thrombin)
- F7 (coagulation factor VII)
- F9 (coagulation factor IX)
- GAS6 (growth arrest specific 6)
- ITIH2 (inter-alpha-trypsin inhibitor heavy chain 2)
- MGP (matrix Gla protein)
- POSTN (periostin)
- PROC (protein C, inactivator of coagulation factors Va and VIIIa)
- PROS1 (protein S)
- PROZ (protein Z, vitamin K dependent plasma glycoprotein)
- TTR (transthyretin)

Gene group: Gla domain containing
References: PMID:18450759.
Identifier: HGNC group 1250
